Gene set: Visceral Pain
Species: Homo sapiens
Database: Harmonizome dataset DisGeNET Gene-Phenotype Associations
Link: https://www.disgenet.org/browser/0/1/0/C0234245
Set type: phenotype
Association: gene-phenotype associations curated from genetic association studies
Measurement: genetic association by data aggregation from genome-wide association and other genetic association studies

Genes (55):
- S100A12 (S100 calcium binding protein A12)
- CCL8 (C-C motif chemokine ligand 8)
- EPHB2 (EPH receptor B2)
- ADCY1 (adenylate cyclase 1)
- IL10 (interleukin 10)
- CRH (corticotropin releasing hormone)
- GABPA (GA binding protein transcription factor subunit alpha)
- RGN (regucalcin)
- P2RY2 (purinergic receptor P2Y2)
- CSF3 (colony stimulating factor 3)
- SMIM20 (small integral membrane protein 20)
- TNF (tumor necrosis factor)
- TRPA1 (transient receptor potential cation channel subfamily A member 1)
- F2RL1 (F2R like trypsin receptor 1)
- SLC17A9 (solute carrier family 17 member 9)
- NFE2L2 (NFE2 like bZIP transcription factor 2)
- HDAC2 (histone deacetylase 2)
- SLC5A7 (solute carrier family 5 member 7)
- GCH1 (GTP cyclohydrolase 1)
- TRPV1 (transient receptor potential cation channel subfamily V member 1)
- POMC (proopiomelanocortin)
- NR3C1 (nuclear receptor subfamily 3 group C member 1)
- PITX2 (paired like homeodomain 2)
- ESR1 (estrogen receptor 1)
- TRPC4 (transient receptor potential cation channel subfamily C member 4)
- TRPV4 (transient receptor potential cation channel subfamily V member 4)
- CEACAM6 (CEA cell adhesion molecule 6)
- MAPK1 (mitogen-activated protein kinase 1)
- MME (membrane metalloendopeptidase)
- GRIA1 (glutamate ionotropic receptor AMPA type subunit 1)
- P2RX3 (purinergic receptor P2X 3)
- IL1B (interleukin 1 beta)
- PYY (peptide YY)
- P2RY1 (purinergic receptor P2Y1)
- HTR4 (5-hydroxytryptamine receptor 4)
- OPRK1 (opioid receptor kappa 1)
- PPP1R14B (protein phosphatase 1 regulatory inhibitor subunit 14B)
- TAC1 (tachykinin precursor 1)
- CSF2 (colony stimulating factor 2)
- PROK2 (prokineticin 2)
- CCR5 (C-C motif chemokine receptor 5)
- ADRA2A (adrenoceptor alpha 2A)
- GRM5 (glutamate metabotropic receptor 5)
- TRAF6 (TNF receptor associated factor 6)
- CPEB1 (cytoplasmic polyadenylation element binding protein 1)
- PENK (proenkephalin)
- CYP19A1 (cytochrome P450 family 19 subfamily A member 1)
- SLC52A1 (solute carrier family 52 member 1)
- CX3CR1 (C-X3-C motif chemokine receptor 1)
- TACR1 (tachykinin receptor 1)
- LAMC2 (laminin subunit gamma 2)
- CALCA (calcitonin related polypeptide alpha)
- NR1I2 (nuclear receptor subfamily 1 group I member 2)
- OR2AG1 (olfactory receptor family 2 subfamily AG member 1)
- NPY (neuropeptide Y)
